GO term: replication fork reversal
Species: Candidozyma auris
Database: Gene Ontology annotations
Description: Replication fork processing that involves the unwinding of blocked forks to form four-stranded structures resembling Holliday junctions, which are subsequently resolved.
Identifier: GO:0071932
Parent terms: is a replication fork processing
Aspect: biological process
Evidence codes: IEA electronic annotation

Genes annotated directly (1):
- B9J08_001675: acts upstream of or within, IEA
